# GO0008624 induction of apoptosis by extracellular signals

Organism: Mus musculus
Source: miEAA, miRWalk GO mature

microRNAs (19):
mmu-miR-103-3p, mmu-miR-107-3p, mmu-miR-124-3p, mmu-miR-125b-5p, mmu-miR-134-5p, mmu-miR-146a-5p, mmu-miR-155-5p, mmu-miR-17-5p, mmu-miR-19b-3p, mmu-miR-21a-5p, mmu-miR-297a-5p, mmu-miR-298-5p, mmu-miR-29b-3p, mmu-miR-301b-3p, mmu-miR-30e-5p, mmu-miR-340-5p, mmu-miR-351-5p, mmu-miR-425-5p, mmu-mir-483
